Orf virus ORF036 RNA helicase NPH-II
Homo sapiens, Enrichr library Virus-Host PPI P-HIPSTer 2020

Set type: human proteins that interact, or are predicted to interact, with a virus or viral protein
Resource: http://phipster.org/

Genes (106):
CMSS1 RECQL5 MAGOHB DDX51 PDCD4 DDX47 STAT1 DDX52 YWHAB SUMO2 DDX21 HNRNPM DHX34 TK1 DDX43 TP53 DDX56 PABPC1 DDX20 CSNK2A1 DDX4 DDX6 EIF4A1 ERCC6 RBM8A
GRB2 DDX41 DHX16 ATM DHX9 ARRB2 DDX24 DDX54 VCP DHX32 FN1 DDX1 EIF4A3 DDX19B DDX53 EGFR DDX17 DDX31 DDX23 DDX42 GLE1 BRCA1 HDAC1 EIF4G3 YWHAQ
DHX15 DHX30 BTAF1 EP400 APP TDRD9 DDX50 SRC UBD YWHAG MTREX DHX58 DDX46 DDX49 DHX35 YWHAE SKIC2 DDX55 DDX39B EP300 SMARCA4 HSPA8 DHX33 DDX39A TDRD12
CHD3 DDX18 DDX25 HNRNPH1 RAD23B TTF2 DHX29 MAGOH NUP214 DQX1 EIF4A2 HNRNPR HLTF DDX19A DDX59 SMARCA5 UBC DDX28 ELAVL1 YWHAZ HFM1 DDX27 DHX40 DDX5 PKM
YWHAH UTP25 RECQL4 DDX3X DDX10 BAG3
